Solute carrier family 60 (SLC60)
Homo sapiens, HGNC gene groups

References: PMID:35901096.

Identifier: HGNC group 2209
Parent terms: subgroup of Solute carrier families (SLC)

Members (2):
- SLC60A1 (solute carrier family 60 member 1)
- SLC60A2 (solute carrier family 60 member 2)
